MSpapapp
Caenorhabditis elegans, WormBase anatomy annotations

embryonic cell

Identifier: WBbt:0006415
Parent terms: is a embryonic cell

Genes expressed here (4):
- egl-18 (Putative transcription factor egl-18): WBPaper00004833
- elt-6 (Transcription factor elt-6): WBPaper00004833
- pal-1 (Homeobox protein pal-1): WBPaper00040986
- rad-54.L2 (Helicase ARIP4;Helicase ATP-binding domain-containing protein): WBPaper00040986
